# Heart Ventricles

Organism: Rattus norvegicus
Source: miEAA, miRWalk Organs mature

microRNAs (1):
- rno-miR-21-5p
